# ciliopathy

Organism: Homo sapiens
Source: Rat Genome Database disease ontology annotations
Evidence codes: EXP inferred from experiment; IAGP association of genotype and phenotype; ISO sequence orthology; ISS sequence or structural similarity

A syndrome associated with mutations encoding defective proteins, which result in either abnormal function formation or function of cilia.

Genes annotated directly (23):
- TMEM67 (transmembrane protein 67): IAGP from ClinVar PMID:25741868
- KATNIP (katanin interacting protein): IAGP from ClinVar PMID:25741868
- WDR19 (WD repeat domain 19): IAGP from ClinVar PMID:25741868; ISO PMID:22228095; ISS from MouseDO
- CIBAR1 (CBY1 interacting BAR domain containing 1): EXP from CTD PMID:30395363
- B9D1 (B9 domain containing 1): IAGP from ClinVar PMID:24886560; IAGP from ClinVar PMID:25741868
- TMEM231 (transmembrane protein 231): IAGP from ClinVar; IAGP from ClinVar PMID:16199547
- PKHD1 (PKHD1 ciliary IPT domain containing fibrocystin/polyductin): IAGP from ClinVar PMID:25741868
- KIAA0586 (KIAA0586): IAGP from ClinVar PMID:16199547
- TOGARAM1 (TOG array regulator of axonemal microtubules 1): IAGP from ClinVar PMID:25741868
- TBC1D32 (TBC1 domain family member 32): IAGP from ClinVar PMID:25741868
- ZNF423 (zinc finger protein 423): IAGP from ClinVar PMID:25741868
- CC2D1A (coiled-coil and C2 domain containing 1A): IAGP from ClinVar PMID:25741868
- DYNC2H1 (dynein cytoplasmic 2 heavy chain 1): IAGP from ClinVar PMID:25741868
- CEP83 (centrosomal protein 83): IAGP from ClinVar PMID:25741868
- MKS1 (MKS transition zone complex subunit 1): IAGP from ClinVar
- OFD1 (OFD1 centriole and centriolar satellite protein): IAGP from ClinVar PMID:25741868
- NEK4 (NIMA related kinase 4): IAGP from ClinVar
- SCLT1 (sodium channel and clathrin linker 1): IAGP from ClinVar PMID:16199547; ISS from MouseDO
- WDR44 (WD repeat domain 44): IAGP from ClinVar PMID:25741868
- TCTN3 (tectonic family member 3): IAGP from ClinVar PMID:22883145; IAGP from ClinVar PMID:25741868
- B9D2 (B9 domain containing 2): IAGP from ClinVar PMID:25741868
- CC2D2A (coiled-coil and C2 domain containing 2A): IAGP from ClinVar PMID:19777577; IAGP from ClinVar PMID:25741868
- CEP104 (centrosomal protein 104): IAGP from ClinVar PMID:25741868

Genes annotated directly: ISS from MouseDO (4):
- FUZ (fuzzy planar cell polarity protein)
- KIF7 (kinesin family member 7)
- SPRY2 (sprouty RTK signaling antagonist 2)
- WDR11 (WD repeat domain 11)

Further genes annotated to more specific terms (196):
ARMC9, SCN4A, CFAP54, BBS2, AP1B1, DRC4, TMEM237, FTO, PGK1, DNAI2, SPEF2, NPHP4, ARL13B, CCNO, NPHP3-ACAD11, LSM7, ODAD4, CSPP1, SUFU, GIPC3, IFT74, GLI2, CAMSAP1, DNAH8, SPAG1,
EVC2, DNAH1, CFTR, PIBF1, CENPF, DNAI1, CEP120, E2F6, NF1, TTC12, KCNN4, KIF14, TCTN2, MCIDAS, RLIG1, ARL6IP6, IFT57, TMEM17, CIROZ, LOC107457585, CIMIP2B, PCSK5, DNAH5, NME5, PRMT9,
DNAH6, CFAP300, RSPH1, CFAP418, CYBB, CCDC28B, TTC21B, BBIP1, CPLANE1, TNNI3, TRAPPC3, CFAP74, ODAD3, TCTN1, DPCD, RSPH3, LOC126863212, CFAP221, SLIT2, LOC126806252, LOC101928350, DNAJB13, ZIC1, GAS2L2, BBS12,
CFAP298, COMT, CCDC40, CREBBP, TTC6, ODAD2, PKD2, NME8, KIAA0753, DNAAF19, ESR2, DNAAF11, CEP290, TMEM216, STX3, DNAAF5, DNAAF1, PARP6, TRIM32, LZTFL1, DNAAF3, SMAD6, NEK10, MCM8, NPHP3,
PLK4, NPHP1, TMEM138, MPEG1, RCOR1, SAMD9L, PDE6D, MICALL2, DNAH9, TUBB4B, ZMYND10, DNAH7, TXNDC15, DNAAF6, CEP41, TP73, IL12RB2, IFT172, TTC8, TMEM218, MKKS, KCNH2, FAM149B1, CCDC172, DNAL1,
TMEM107, SOX8, RSPH4A, RSPH9, TTLL1, DAW1, BBS10, RPGR, ARL3, RPGRIP1, GLIS2, CCDC39, HEATR6, TMSB4X, STXBP1, LOC130061271, LRRC56, WDR48, SLIT3, PKD1, ARHGAP29, NFKB1, NOS1, IFT27, GLI1,
NRP1, BBS7, DNAH11, RAG1, CBY1, MBL2, INPP5E, ARL6, BRWD1, DNAAF2, NIN, LOC129937586, CRB2, C2CD3, BBS4, AHI1, IFT38, CEP295, PHLDB1, PDPR, TSPOAP1, IFT122, F8, BBS5, RPGRIP1L,
CLXN, LOC129389274, DRC1, DNAAF4, HYDIN, DVL1, BBS1, FOXJ1, ALMS1, KANK1, SDCCAG8, ODAD1, DRC2, STK36, WDPCP, AFG2A, CEP55, ANGPT2, PDIA6, BBS9, LRRC34

Identifier: DOID:0060340
Synonyms: ciliopathies
Parent terms: is a monogenic disease; is a syndrome; is a Multiple Abnormalities
Child terms with annotated genes: Alstrom syndrome (3); Joubert syndrome (85); Meckel syndrome (31); Caroli disease (3); Alsahan-Harris syndrome (1); Bardet-Biedl syndrome (44); Ciliary Motility Disorders (97)
